cation channel complex (GO:0034703)
Rattus norvegicus, miEAA, GO Annotations indirect mature

microRNAs (2):
rno-miR-135a-5p, rno-miR-26b-5p
